Organism: Sus scrofa
Source: Gene Ontology annotations
Aspect: biological process
Evidence codes: IEA electronic annotation

Genes annotated directly (1):
- MYLIP (myosin regulatory light chain interacting protein): involved in, IEA

Further genes annotated to more specific terms (3):
- APOE (apolipoprotein E)
- FURIN (furin, paired basic amino acid cleaving enzyme)
- PCSK9 (proprotein convertase subtilisin/kexin type 9)

GO term: regulation of low-density lipoprotein particle receptor catabolic process
Any process that modulates the frequency, rate or extent of the chemical reactions and pathways resulting in the breakdown of low-density lipoprotein particle receptors.
Identifier: GO:0032803
Synonyms: regulation of LDLr catabolic process; regulation of LDLr catabolism; regulation of low-density lipoprotein receptor breakdown; regulation of low-density lipoprotein receptor catabolic process; regulation of low-density lipoprotein receptor catabolism; regulation of low-density lipoprotein receptor degradation
Parent terms: is a regulation of protein catabolic process; is a regulation of receptor catabolic process
Regulates: regulates low-density lipoprotein particle receptor catabolic process
Child terms with annotated genes: negative regulation of low-density lipoprotein particle receptor catabolic process (1); positive regulation of low-density lipoprotein particle receptor catabolic process (2)
